Organism: Rattus norvegicus
Source: Rat Genome Database Pathway Ontology annotations
Evidence codes: ISO sequence orthology

Genes annotated directly (5):
- Actl6a (actin-like 6A): ISO PMID:23355908
- Arid1a (AT-rich interaction domain 1A): ISO PMID:23355908
- Arid1b (AT-rich interaction domain 1B): ISO PMID:23355908
- Pbrm1 (polybromo 1): ISO PMID:23355908
- Smarca4 (SWI/SNF related BAF chromatin remodeling complex subunit ATPase 4): ISO PMID:23355908

Pathway: altered SWI/SNF family mediated chromatin remodeling pathway
Alterations in the SWI/SNF family mediated pathway of chromatin remodeling are implicated in a number of human cancers that include ovarian, pancreatic and renal, among others. Many mutations are found in Smarca4, one of the two mutually exclusive, ATP-dependent, enzymatic subunits or Arid1a subunit.
Identifier: PW:0001554
Parent terms: is a altered chromatin remodeling pathway; is a SWI/SNF family mediated chromatin remodeling pathway
